acyltransferase activity, acyl groups converted into alkyl on transfer
Xenopus tropicalis, Gene Ontology annotations

Catalysis of the transfer of an acyl group from one compound (donor) to another (acceptor), with the acyl group being converted into alkyl on transfer.

Identifier: GO:0046912
Synonyms: acyltransferase, acyl groups converted into alkyl on transfer; transferase activity, transferring acyl groups, acyl groups converted into alkyl on transfer
Parent terms: is a acyltransferase activity
Child terms with annotated genes: ATP citrate synthase activity (1); hydroxymethylglutaryl-CoA synthase activity (1); malate synthase activity (2); citrate synthase activity (1)
Aspect: molecular function
Evidence codes: IEA electronic annotation

Genes annotated directly (2):
- acly (ATP citrate lyase): enables, IEA
- cs (citrate synthase): enables, IEA

Further genes annotated to more specific terms (3):
- clybl (citrate lyase beta like)
- hmgcs1 (3-hydroxy-3-methylglutaryl-CoA synthase 1)
- XB5866417 (malate synthase, glyoxysomal)
